Organism: Schizosaccharomyces pombe
Source: PomBase single-locus phenotype annotations

Genes whose perturbation gives this phenotype (1):
- fas2: fas2-H201 (amino_acid_mutation, Not assayed or wild type, Enzyme assay data) PMID:11470243; fas2-H265 (amino_acid_mutation, Not assayed or wild type, Enzyme assay data) PMID:11470243; fas2-H518 (amino_acid_mutation, Not assayed or wild type, Enzyme assay data) PMID:11470243

Phenotype: abnormal fatty acid synthase activity
A molecular function phenotype in which the observed rate of fatty acid synthase activity is abnormal.
Identifier: FYPO:0000720
Synonyms: abnormal FAS activity
Parent terms: is a abnormal catalytic activity
